Organism: Mus musculus
Source: MSigDB 2026.2.Mm, GO biological process

Members (12):
Adam10, Adam17, Aph1a, Aph1b, Aph1c, Dner, Galnt11, Ncstn, Psen1, Psen2, Psenen, Tm2d3

Gene set: GOBP_NOTCH_RECEPTOR_PROCESSING
Notch receptor processing
Exact source: GO:0007220
